Organism: Mus musculus
Source: Gene Ontology annotations
Aspect: biological process
Evidence codes: IEA electronic annotation; ISO sequence orthology; ISS sequence or structural similarity

Genes annotated directly (3):
- Lrrk2 (leucine-rich repeat kinase 2): involved in, IEA; ISO
- Stxbp6 (syntaxin binding protein 6 (amisyn)): involved in, IEA
- Septin8 (septin 8): involved in, ISS; ISO

Further genes annotated to more specific terms (4):
- Prrt2 (proline-rich transmembrane protein 2)
- Trim9 (tripartite motif-containing 9)
- Ankrd27 (ankyrin repeat domain 27)
- Snca (synuclein, alpha)

GO term: regulation of SNARE complex assembly
Any process that modulates the frequency, rate or extent of assembly of the SNARE complex. The SNARE complex is a protein complex involved in membrane fusion; a stable ternary complex consisting of a four-helix bundle, usually formed from one R-SNARE and three Q-SNAREs with an ionic layer sandwiched between hydrophobic layers.
Identifier: GO:0035542
Parent terms: is a regulation of protein-containing complex assembly
Regulates: regulates SNARE complex assembly
Child terms with annotated genes: positive regulation of SNARE complex assembly (1); negative regulation of SNARE complex assembly (3)
